methyl-CpG binding
Homo sapiens, Gene Ontology annotations

Binding to a methylated cytosine/guanine dinucleotide.

Identifier: GO:0008327
Parent terms: is a nucleotide binding; is a sequence-specific DNA binding
Aspect: molecular function
Evidence codes: IBA biological aspect of ancestor; IDA direct assay; IEA electronic annotation; NAS non-traceable author statement

Genes annotated directly (24):
- ZBTB33 (zinc finger and BTB domain containing 33): enables, IDA PMID:16354688; IEA
- PRMT1 (protein arginine methyltransferase 1): enables, IDA PMID:25284789
- ZBTB4 (zinc finger and BTB domain containing 4): enables, IDA PMID:16354688; IEA
- ERH (ERH mRNA splicing and mitosis factor): enables, IDA PMID:25284789
- LRWD1 (leucine rich repeats and WD repeat domain containing 1): enables, IDA PMID:21029866
- CXXC4 (CXXC finger protein 4): enables, IDA PMID:29276034; IBA
- PRMT5 (protein arginine methyltransferase 5): enables, IDA PMID:25284789
- MBD1 (methyl-CpG binding domain protein 1): enables, NAS PMID:10454587; IDA PMID:25284789
- CDX1 (caudal type homeobox 1): enables, IDA PMID:28473536
- MBD2 (methyl-CpG binding domain protein 2): enables, NAS PMID:10441743; IDA PMID:21029866; IDA PMID:24307175; IEA
- TET1 (tet methylcytosine dioxygenase 1): enables, IDA PMID:21496894; IDA PMID:27251462; IDA PMID:29276034
- WDR77 (WD repeat domain 77): enables, IDA PMID:25284789
- TET3 (tet methylcytosine dioxygenase 3): enables, IDA PMID:23217707; IDA PMID:29276034
- LHX4 (LIM homeobox 4): enables, IDA PMID:28473536
- CXXC5 (CXXC finger protein 5): enables, IDA PMID:29276034; IBA
- DNMT1 (DNA methyltransferase 1): enables, IEA
- MECP2 (methyl-CpG binding protein 2): enables, IBA; IEA
- HOXB13 (homeobox B13): enables, IDA PMID:28473536
- CHTOP (chromatin target of PRMT1): enables, IDA PMID:25284789; IBA
- CDX2 (caudal type homeobox 2): enables, IDA PMID:28473536
- MBD3 (methyl-CpG binding domain protein 3): enables, IDA PMID:24307175; IEA
- ZBTB38 (zinc finger and BTB domain containing 38): enables, IDA PMID:16354688; IEA
- UHRF1 (ubiquitin like with PHD and ring finger domains 1): enables, IDA PMID:15361834; IDA PMID:21029866
- ZBTB21 (zinc finger and BTB domain containing 21): enables, IDA PMID:21029866
